D17H6S53E
Mus musculus, miEAA, NPInter mature

microRNAs (2):
mmu-miR-204-5p, mmu-miR-211-5p
